# actin cytoskeleton morphology: abnormal (hydroxyurea)

Organism: Saccharomyces cerevisiae S288C
Source: Saccharomyces Genome Database phenotype annotations

Genes whose perturbation gives this phenotype (2):
- ECM25 (Ecm25p): null, classical genetics, lifespan of actin cortical patches is not changed in mutant cells in contrast to wt cells where it i PMID:34010635
- BEM3 (GTPase-activating protein BEM3): null, classical genetics, fails to depolarize the acting cytoskeleton during hydroxyurea induced replication stress PMID:17130284

Parent terms: is a actin cytoskeleton morphology: abnormal
